# acrosomal vesicle

Organism: Canis lupus familiaris
Source: Gene Ontology annotations
Aspect: cellular component
Evidence codes: IBA biological aspect of ancestor; IEA electronic annotation; ISS sequence or structural similarity

A structure in the head of a spermatozoon that contains acid hydrolases, and is concerned with the breakdown of the outer membrane of the ovum during fertilization. It lies just beneath the plasma membrane and is derived from the lysosome.

Genes annotated directly (5):
- TUBA8 (tubulin alpha 8): is active in, IEA
- DKKL1 (dickkopf like acrosomal protein 1): is active in, IBA
- CLPSL2 (colipase like 2): is active in, IEA
- LRGUK (leucine rich repeats and guanylate kinase domain containing): is active in, IBA
- PRKACA (protein kinase cAMP-activated catalytic subunit alpha): located in, IEA; ISS

Genes annotated directly: located in, IEA (63):
A0A8I3MXE7, A0A8I3P4B3, A0A8I3P6E3, A0A8I3P6Y0, A0A8I3PRP0, ABHD2, ACRV1, ACTL7A, ACTL9, AKAP3, ATP6V0A2, ATP6V1E2, CABS1, CALCR, CAPN11, CCDC62, CDC42, CFAP65, DCXR, DLD, DYNLT4, GOLGA1, HEXB, ICA1L, IFT20,
IL4I1, IQCF2, IQCF5, KNL1, LOC100683203, LOC106557588, LOC119865241, LOC489748, LOC611901, MORN3, NCF2, NUDT1, OSBP2, PCSK4, PLA2G10, POMT1, PPFIA3, PRSS55, RAB2A, RAB2B, RAB3A, RACGAP1, SCNN1A, SEPTIN12, SLC9A8,
SPACA4, SPAG17, SPAG6, SPATA16, STK31, SYT8, TBC1D21, TCP1, TEKT3, TMPRSS12, TRIM36, TSSK2, TXNDC8

Genes annotated directly: is active in, IBA | located in, IEA (23):
- A0A8I3NU22
- ACR (acrosin)
- ACRBP (acrosin binding protein)
- CATSPER3 (cation channel sperm associated 3)
- CATSPER4 (cation channel sperm associated 4)
- ENKUR (enkurin, TRPC channel interacting protein)
- IQCF1 (IQ motif containing F1)
- IQUB (IQ motif and ubiquitin domain containing)
- LOC119868914 (uncharacterized LOC119868914)
- LOC119875695 (cytochrome P450 11B1, mitochondrial-like)
- LOC480492 (lysozyme-like protein 6)
- LOC609833 (T-complex protein 11 X-linked protein 2)
- LYZL4 (lysozyme like 4)
- MROH2B (maestro heat like repeat family member 2B)
- PRSS37 (serine protease 37)
- SPACA3 (sperm acrosome associated 3)
- SPACA5 (sperm acrosome associated 5)
- SPACA9 (sperm acrosome associated 9)
- SPAM1 (sperm adhesion molecule 1)
- SPESP1 (sperm equatorial segment protein 1)
- TCP11 (t-complex 11)
- ZPBP (zona pellucida binding protein)
- ZPBP2 (zona pellucida binding protein 2)

Further genes annotated to more specific terms (14):
- CAV1 (caveolin 1)
- CCDC136 (coiled-coil domain containing 136)
- CYLC1 (cylicin 1)
- EQTN (equatorin)
- IZUMO1 (izumo sperm-oocyte fusion 1)
- LOC102156626 (membrane cofactor protein-like)
- PKDREJ (polycystin family receptor for egg jelly)
- PLA1A (phospholipase A1 member A)
- SERPINA5 (serpin family A member 5)
- SPACA1 (sperm acrosome associated 1)
- TMEM190 (transmembrane protein 190)
- TMEM95 (transmembrane protein 95)
- TRIP11 (thyroid hormone receptor interactor 11)
- USP8 (ubiquitin specific peptidase 8)

Identifier: GO:0001669
Synonyms: acrosomal granule; acrosome
Parent terms: is a secretory granule
Child terms with annotated genes: acrosomal membrane (17); acrosomal matrix (2)
